Solute carrier family 39 member 6 (SLC39A6)
Therapeutic Target Database, clinical trial target

Gene: SLC39A6
Synonyms: Zrt- and Irt-like protein 6; ZIP-6; SLC39A6; Estrogen-regulated protein LIV-1
Function: May act as a zinc-influx transporter.

Drugs by highest clinical status
Phase 2: SGN-LIV1A
Phase 1: SGN LIV1A
